# guanine catabolic process

Organism: Drosophila melanogaster
Source: Gene Ontology annotations
Aspect: biological process
Evidence codes: IBA biological aspect of ancestor; IEA electronic annotation

The chemical reactions and pathways resulting in the breakdown of guanine, 2-amino-6-hydroxypurine, a purine that is one of the five main bases found in nucleic acids and a component of a number of phosphorylated guanosine derivatives whose metabolic or regulatory functions are important.

Genes annotated directly (1):
- DhpD (Dihydropterin deaminase): involved in, IEA; IBA

Identifier: GO:0006147
Synonyms: guanine breakdown; guanine catabolism; guanine degradation
Parent terms: is a purine nucleobase catabolic process; is a guanine metabolic process
